Organism: Homo sapiens
Source: ChEA3 tissue library, retina
Content: genes co-expressed with the factor in samples of this tissue

Co-expressed genes (300):
ZNF528, DOCK11, RAB11FIP1P1, INTS6L, OGT, MAGEE2, AL592183.1, PHF6, ZNF711, LTN1, RBFOX2, ZNF738, LL0XNC01-116E7.1, NUDT11, HMGB3, RBM41, DACH2, NHS, DNMT3B, MTCL2, BNIP3P9, SMARCE1, RBM12, ZNF551, ZNF443,
DRP2, CALM2, PPP4R1, H2BW2, TMSB15B, TCP11X2, SLC7A3, ZNF350, MID1, PEG3, ZNF69, KCNE5, DPY19L3, ZNF112, IGLV5-52, CTC-325H20.7, MTCYBP21, ZIK1, ZNF558, TMSB15A, NXF2B, EWSR1, RBMX, ZNF417, KLHL14,
SUGP2, LUC7L3, SPRY3, SPIN4, RP11-359E7.3, DGCR8, ZNF135, MTND6P21, SRSF1, MSL1, ASXL3, ZNF887P, SRSF6, JADE3, ZBED4, ZIM2, PAXBP1, SMIM17, CRNKL1, C21orf91, DCC, RP11-57G22.1, CTD-2542C24.3, CTD-3018O17.5, ZNF559,
CTC-360J11.4, VN1R83P, XRN2, CD24, LRRC37A4P, ZC2HC1A, KIAA0753, RBM39, RP11-420K14.2, GNG2, ZNF833P, MTMR4, ZIC3, CDH20, ZNF559-ZNF177, RIBC2, IPO5P1, RADX, RP3-389A20.5, TP53BP1, ERI2, ZNF841, ZNF207, ADAMTS18, HNRNPA1,
ZNF730, PAFAH1B1, MBTD1, YPEL1, ZNF180, ZNF606, GABPA, CARD8, CBLN2, RPS23P10, DDX17, ONECUT2, LIPI, SRSF2, ZMAT1, NCOA5, C18orf54, LL0XNC01-116E7.5, AC006115.6, CTD-2027I19.2, NXF4, ZNF137P, CTPS2, MUM1, TEKT1,
ZNF133, ZNF708, ZNF154, KDM6A, STX16-NPEPL1, ZBTB33, YWHAQ, FUS, PLCG1, RP11-420K14.6, RP11-420K14.3, NCBP3, MAGEA8, STMN1, MCM3AP, DSTNP1, WASF1, WSB1, C14orf132, RP1-290F12.3, HNRNPA3, EIF3L, RP11-15H20.8, PJA1, RNF24,
RPL23AP81, DCAF7, ZNF849P, PCDH19, DCTN5, TOP2A, GPRASP3, PREX1, NONO, BNIP3P26, BRWD3, LSM14B, ZNF627, PIP4K2B, SPIN3, CRKL, ZBTB14, SUMO2, PAK3, XXBAC-B562F10.11, USP43, HNRNPA2B1, ZCCHC18, ZNF254, ZNF280C,
ZNF682, GPR173, LUC7L, NIFKP6, DCX, PKIA, HMGB1P16, MSI2, TTC28, DLG3, CCP110, MAP4K4, RPL7AP10, NUP62CL, ZNF260, ADNP, ZNF550, VASH2, NCAN, RP13-346H10.2, RP11-673C5.1, DYNC1LI2, RTL6, THOC1, MTA3,
LRRC37A17P, TEX14BP, SEPTIN3, CTB-167G5.7, ILF3, ZNF737, STX7, ZNF507, ZNF45, THOC2, TSLIG3B, WDR44, ZNF846, PAK5, RP11-255H23.2, PCYT1B, MSTN, ZFP90, MAT2A, ZNF664, AC008694.2, SMAD4, SRSF11, GREB1L, DNAAF9,
RP1-20N2.7, ZNF337, RP11-182J1.14, ATRX, MSANTD3-TMEFF1, STMN2, RBL1, NASP, RAB28P5, LMNB1, RP11-242D8.2, TEAD2, DIDO1, HP1BP3, SEZ6L, TMEM121B, RP11-258C19.4, ZFC3H1, SCUBE3, RBM17, LOC102724594, BNIP3P15, ZNF700, ULK2, DYNC1I2,
IPMKP1, DCAF12L1, CTD-3018O17.6, ZNF266, CENPVL1, RP11-141O19.1, MSL3, EBF3, GABPB1, PHKB, RP5-981L23.2, ZNF776, CACNG4, GPR161, ARGLU1, ZNF146, ZNF300, UBTD2, NOVA2, FMR1, FRG1BP, SMC1A, TUBA1A, ZNF587, RBBP9,
NHLH2, ZNF132, KLHL13, ZNF43, FBN3, PRR14L, RALGAPA2, UBTF, BLM, BNIP3P27, VSTM2B, ZNF749, LL22NC03-80A10.6, SETD4, AC006116.22, POLI, RFPL4B, DDX39B, ZNF175, XPR1, RGL4, HMGB1, MYEF2, PABPC5, HMGB2

Transcription factor: HDX (highly divergent homeobox)
